Gene set: Neurotic Disorders
Species: Homo sapiens
Database: Harmonizome dataset HuGE Navigator Gene-Phenotype Associations
Set type: phenotype
Association: gene-phenotype associations by automated GWAS curation
Measurement: genetic association by text-mining

Genes (32):
SLC5A4, PDE4D, GABRA2, RGS1, GABRA6, PLXNA2, MDGA2, CRHR2, CRP, DRD2, CRHR1, AGT, BDNF, APOE, GAD2, HTR1A, GAD1, ESR1, SLC6A4, GABRG2, CNR1, HTR2A, ACE, NRG1, GPC6,
DRD4, GABRA3, DAOA, MAOA, DTNBP1, NKAIN2, COMT
